GMP synthase activity
Dictyostelium discoideum, Gene Ontology annotations

Catalysis of the reaction: ATP + XMP + NH4+ = AMP + diphosphate + GMP + 2H+.

Identifier: GO:0003921
Parent terms: is a ligase activity, forming carbon-nitrogen bonds; part of GMP synthase (glutamine-hydrolyzing) activity
Aspect: molecular function
Evidence codes: IBA biological aspect of ancestor; IEA electronic annotation

Genes annotated directly (1):
- guaA (GMP synthetase): enables, IEA; IBA
